Disease: spasticity-ataxia-gait anomalies syndrome
Species: Homo sapiens
Database: GenCC gene-disease validity submissions
Identifier: MONDO:0014803

Genes (1):
- GLRX5 (glutaredoxin 5): strong (autosomal recessive, Genomics England PanelApp); strong (autosomal recessive, Labcorp Genetics (formerly Invitae)) PMID:24334290 PMID:33813722; supportive (autosomal recessive, Orphanet) PMID:24334290 PMID:24777537; strong (autosomal recessive, PanelApp Australia)
